Serine biosynthesis
Homo sapiens, Harmonizome dataset Reactome Pathways 2024

Link: https://reactome.org/PathwayBrowser/#/R-HSA-977347
Set type: pathway
Association: protein-pathway associations from curated pathways
Measurement: association by literature curation

Genes (9):
PHGDH, PSAT1, PSPH, SERINC1, SERINC2, SERINC3, SERINC4, SERINC5, SRR
